Organism: Schizosaccharomyces pombe
Source: Gene Ontology annotations
Aspect: cellular component
Evidence codes: EXP inferred from experiment; IEA electronic annotation; IPI physical interaction

Genes annotated directly (2):
- stn1 (telomere cap complex subunit Stn1): part of, IPI with ten1 PMID:17715303; EXP PMID:20008938; IPI PMID:20008938
- ten1 (telomere cap complex subunit Ten1): part of, IPI with stn1 PMID:17715303; EXP PMID:20008938; IPI PMID:20008938; IEA

GO term: CST complex
A complex formed by the association of Cdc13 (CTC1 in mammals) with Stn1 in yeast (OBFC1 in mammals) and Ten1 protein (also TEN1 in mammals) with single-stranded telomeric DNA. The CST complex plays a role in telomere protection.
Identifier: GO:1990879
Parent terms: is a nuclear telomere cap complex
